# GO0005606 laminin 1 complex

Organism: Homo sapiens
Source: miEAA, miRWalk GO mature

microRNAs (18):
hsa-miR-10a-5p, hsa-miR-10b-5p, hsa-miR-122-5p, hsa-miR-124-3p, hsa-miR-125a-5p, hsa-miR-16-5p, hsa-miR-181a-5p, hsa-miR-193b-3p, hsa-miR-205-5p, hsa-miR-26b-5p, hsa-miR-29c-3p, hsa-miR-320a-3p, hsa-miR-335-5p, hsa-miR-500a-3p, hsa-miR-760, hsa-miR-92a-3p, hsa-miR-93-3p, hsa-miR-98-5p
